Gene list: CD22
Species: Homo sapiens
Database: Harmonizome dataset Pathway Commons Protein-Protein Interactions
Description: CD22 molecule.  (NCBI Entrez Gene Database, 933)
Link: http://www.ncbi.nlm.nih.gov/gene/933
Set type: interacting protein
Association: protein-protein associations from low-throughput or high-throughput protein-protein interaction data
Measurement: association by data aggregation

Genes (20):
- PTPN6 (protein tyrosine phosphatase non-receptor type 6)
- INPP5D (inositol polyphosphate-5-phosphatase D)
- CD79B (CD79b molecule)
- PLCG1 (phospholipase C gamma 1)
- AP2A1 (adaptor related protein complex 2 subunit alpha 1)
- UBC (ubiquitin C)
- CD79A (CD79a molecule)
- HP (haptoglobin)
- GRB2 (growth factor receptor bound protein 2)
- PIK3R1 (phosphoinositide-3-kinase regulatory subunit 1)
- CD19 (CD19 molecule)
- SHC1 (SHC adaptor protein 1)
- LYN (LYN proto-oncogene, Src family tyrosine kinase)
- ATP2B4 (ATPase plasma membrane Ca2+ transporting 4)
- PTPRC (protein tyrosine phosphatase receptor type C)
- AP2M1 (adaptor related protein complex 2 subunit mu 1)
- IGHM (immunoglobulin heavy constant mu)
- ST6GAL1 (ST6 beta-galactoside alpha-2,6-sialyltransferase 1)
- SYK (spleen associated tyrosine kinase)
- LCP2 (lymphocyte cytosolic protein 2)
